Hist1h2br
Mus musculus, miEAA, miRTarBase mature

microRNAs (5):
- mmu-miR-495-3p
- mmu-miR-125a-3p
- mmu-miR-667-3p
- mmu-miR-363-5p
- mmu-miR-1192
